Phenotype: gallbladder development
Species: Danio rerio
Database: ZFIN single-gene phenotypes, by affected structure or process
Description: The progression of the gallbladder over time, from its initial formation to the mature structure. The gallbladder is a cavitated organ that stores bile.
Identifier: GO:0061010
Parent terms: is a animal organ development; part of hepaticobiliary system development
Aspect: biological process

Genes whose perturbation gives this phenotype (2):
- wnt2bb (wingless-type MMTV integration site family, member 2Bb): (disrupted) wnt2bb<s403/s403>; jh1Tg ZDB-PUB-120209-10; (disrupted) wnt2bb<s403/s403>; gz15Tg; jh1Tg ZDB-PUB-120209-10
- sox9b (SRY-box transcription factor 9b): (disrupted) sox9b<fh313/fh313>; s942Tg ZDB-PUB-120702-40
